# myosin VI light chain binding

Organism: Canis lupus familiaris
Source: Gene Ontology annotations
Aspect: molecular function
Evidence codes: IEA electronic annotation

Binding to a light chain of a myosin VI complex.

Genes annotated directly (1):
- IQGAP3 (IQ motif containing GTPase activating protein 3): enables, IEA

Identifier: GO:0070856
Parent terms: is a myosin light chain binding; is a myosin VI binding
